Relations of Homo sapiens CYP4A22 in curated interaction databases, through Pathway Commons

CYP4A22 interacts with CANX (BioGRID) [PMID 33961781]; CYP4A11 (IntAct/BioGRID) [PMID 28514442].